CaP motoneuron
Danio rerio, ZFIN single-gene phenotypes, by affected structure or process

A primary motor neuron part of the spinal cord. The CaP motoneuron is found within 1 soma diameter of the ventral root. The axon of the CaP motoneuron extends ventrally from the ventral root, within the space between the notochord and the medial surface of the axial muscles.  Below the notochord, the axon extends within the ventral median septum to the ventral edge of the axial muscles, where it turns dorsally and laterally to project over the lateral surface of the axial muscles.

Identifier: ZFA:0009243
Synonyms: CAP motoneurons; caudal primary motoneuron
Parent terms: is a primary motor neuron
Aspect: zebrafish anatomy

Genes whose perturbation gives this phenotype (75):
- agrn (agrin): (axon decreased length) WT + MO1-agrn ZDB-PUB-061205-2
- appb (amyloid beta precursor protein b): (axon extension decreased process quality) ml2Tg + MO2-appb (AB) ZDB-PUB-130722-16; (axon increased branchiness) ml2Tg + MO2-appb (AB) ZDB-PUB-130722-16; (axon decreased length) ml2Tg + MO2-appb (AB) ZDB-PUB-130722-16
- ccndx (cyclin Dx): (axon decreased length) WT + MO1-ccndx ZDB-PUB-160622-9
- chodl (chondrolectin): (axon decreased length) WIK + MO2-chodl ZDB-PUB-120330-1; (axon decreased length) chodl<ue105/ue105>; ml2Tg ZDB-PUB-210512-9; (axon extension decreased process quality) chodl<ue105/ue105>; ml2Tg ZDB-PUB-210512-9; 9 more
- chp1 (calcineurin like EF-hand protein 1): (axon truncated) ml2Tg + MO1-chp1 ZDB-PUB-180131-3; (axon branchiness) ml2Tg + MO1-chp1 ZDB-PUB-180131-3
- col15a1b (collagen, type XV, alpha 1b): (axon truncated) col15a1b<sa12573/sa12573> ZDB-PUB-160305-13; (axon truncated) col15a1b<sa12573/+> ZDB-PUB-160305-13; (axon truncated) AB/TU + MO2-col15a1b + MO3-col15a1b ZDB-PUB-160305-13
- col19a1 (collagen, type XIX, alpha 1): (axon decreased length) AB + MO2-col19a1 ZDB-PUB-101201-11; (axon decreased length) col19a1<b393/b393> (AB) ZDB-PUB-101201-11
- dctn1a (dynactin subunit 1a): (neuron projection decreased amount) dctn1a<m632/m632> ZDB-PUB-190712-11; (neuron projection decreased size) dctn1a<m632/m632> ZDB-PUB-190712-11; (neuromuscular junction of skeletal muscle fiber increased width) dctn1a<m632/m632> ZDB-PUB-190712-11; 6 more
- dnm1a (dynamin 1a): (axon spatial pattern) AB + MO1-dnm1a + MO4-tp53 ZDB-PUB-230410-43; (neuron projection decreased branchiness) AB + MO2-dnm1a + MO4-tp53 ZDB-PUB-230410-43; (neuron projection decreased distribution) AB + MO2-dnm1a + MO4-tp53 ZDB-PUB-230410-43; 3 more
- dpysl2b (dihydropyrimidinase like 2b): (mislocalised) RW + MO3-dpysl2b ZDB-PUB-220722-17
- dre-mir-22a (microRNA 22a): (axon extension involved in axon guidance decreased process quality) ml2Tg + MO1-dre-mir-22a ZDB-PUB-220407-3; (axon extension involved in axon guidance decreased process quality) s843Tg + MO1-dre-mir-22a ZDB-PUB-220407-3
- epas1b (endothelial PAS domain protein 1b): (axon decreased length) rw0Tg + MO1-epas1b ZDB-PUB-160622-9
- epb41l3a (erythrocyte membrane protein band 4.1 like 3a): (neuronal cell body membrane has fewer parts of type CaP motoneuron glutamatergic synapse) zf2051Tg + MO1-epb41l3a ZDB-PUB-181005-8; (excitatory synapse assembly decreased occurrence) ku20Tg; zf2051Tg + MO1-epb41l3a ZDB-PUB-181005-8; (excitatory synapse assembly decreased occurrence) zf2051Tg + MO1-epb41l3a ZDB-PUB-181005-8; 1 more
- fignl1 (fidgetin like 1): (axon increased branchiness) WT + MO1-fignl1 ZDB-PUB-180315-3; (axon extension arrested) WT + MO1-fignl1 ZDB-PUB-180315-3; (axon truncated) WT + MO1-fignl1 ZDB-PUB-180315-3
- fus (FUS DNA/RNA binding protein): (axon decreased length) ml2Tg + MO1-fus ZDB-PUB-170331-2
- gan (gigaxonin): (axon decreased length) AB + MO1-gan ZDB-PUB-190911-9
- gars1 (glycyl-tRNA synthetase 1): (axon decreased amount) WT + MO1-gars1 ZDB-PUB-171223-1; (axon decreased length) WT + MO1-gars1 ZDB-PUB-171223-1
- gli2a (GLI family zinc finger 2a): (axon decreased amount) gli2a<ty119/ty119> ZDB-PUB-970210-13
- gmppb (GDP-mannose pyrophosphorylase B): (axon decreased length) ml2Tg + MO1-gmppb ZDB-PUB-220111-17; (axon decreased length) ml2Tg + MO1-gmppb + MO4-tp53 ZDB-PUB-210515-7
- grna (granulin a): (axon decreased length) WT + MO4-grna ZDB-PUB-101018-29; (axon decreased length) ml2Tg + MO4-grna ZDB-PUB-170331-2; (axon decreased length) WT + MO3-grna ZDB-PUB-101018-29
- hmgn1b (high mobility group nucleosome binding domain 1b): (axon disorganized) ml2Tg + MO1-hmgn1b + MO2-hmgn1b ZDB-PUB-190925-13; (morphology) ml2Tg + MO1-hmgn1b + MO2-hmgn1b ZDB-PUB-190925-13; (axon decreased length) ml2Tg + MO1-hmgn1b + MO2-hmgn1b ZDB-PUB-190925-13; 1 more
- hnrnpr (heterogeneous nuclear ribonucleoprotein R): (axon increased branchiness) WT + MO1-hnrnpr ZDB-PUB-100223-48; (axon decreased length) WT + MO1-hnrnpr ZDB-PUB-100223-48
- igf1ra (insulin like growth factor 1a receptor): (axon decreased functionality) WT + MO1-igf1ra + MO2-igf1ra ZDB-PUB-060531-4
- igf1rb (insulin like growth factor 1b receptor): (axon decreased functionality) WT + MO1-igf1rb + MO2-igf1rb ZDB-PUB-060531-4
- insm1a (INSM transcriptional repressor 1a): (axon decreased length) ml2Tg + MO5-insm1a ZDB-PUB-170913-4; (decreased amount) ml2Tg + CRISPR1-insm1a ZDB-PUB-170913-4; (axon decreased length) ml2Tg + CRISPR1-insm1a ZDB-PUB-170913-4; 7 more
- isl1a (ISL LIM homeobox 1a): (neuron projection displaced) ml2Tg + MO3-isl1a ZDB-PUB-140826-11; (axon absent) WT + MO2-isl1a + MO3-isl1a ZDB-PUB-060508-15; (neuron projection displaced) js12Tg + MO3-isl1a ZDB-PUB-140826-11; 5 more
- isl2a (ISL LIM homeobox 2a): (axon decreased amount) ml2Tg + MO1-isl2a ZDB-PUB-180622-43; (axon truncated) AB + MO1-isl2a ZDB-PUB-060508-15; (axon branchiness) AB + MO1-isl2a ZDB-PUB-060508-15; 6 more
- kif15 (kinesin family member 15): (axon decreased branchiness) kif15<ntu201/ntu201>; ml2Tg ZDB-PUB-181110-10; (neuron projection increased length) kif15<ntu201/+>; ml2Tg ZDB-PUB-181110-10; (neuron projection increased length) kif15<ntu201/ntu201>; ml2Tg ZDB-PUB-181110-10; 1 more
- lamc3 (laminin subunit gamma 3): (increased branchiness) mi2001Tg + MO1-lamc3 + MO4-tp53 ZDB-PUB-180209-2
- mecp2 (methyl CpG binding protein 2): (axonogenesis disrupted) WT + MO4-mecp2 ZDB-PUB-170404-4; (axon decreased branchiness) WT + MO4-mecp2 ZDB-PUB-170404-4; (axon morphology) WT + MO4-mecp2 ZDB-PUB-170404-4; 3 more
- met (MET proto-oncogene, receptor tyrosine kinase): (neurotransmitter mislocalised) WT + MO1-met + MO2-met ZDB-PUB-080801-12; (gamma-aminobutyric acid biosynthetic process spatial distribution of a process) WT + MO1-met + MO2-met ZDB-PUB-080801-12; (axon decreased length) WT + MO1-met + MO2-met ZDB-PUB-080801-12; 2 more
- mfn2 (mitofusin 2): (branchiness) ml2Tg + MO1-mfn2 ZDB-PUB-101027-4; (disorganized) ml2Tg + MO1-mfn2 ZDB-PUB-101027-4
- mgat1b (alpha-1,3-mannosyl-glycoprotein 2-beta-N-acetylglucosaminyltransferase b): (axon decreased branchiness) mgat1b<ecu300/ecu300> (AB) ZDB-PUB-240828-6
- mir206-2 (microRNA 206-2): (neuron projection morphology) ml2Tg + MO3-mir206-2 ZDB-PUB-181118-3; (neuron projection extension arrested) ml2Tg + MO3-mir206-2 ZDB-PUB-181118-3
- mnx2b (motor neuron and pancreas homeobox 2b): (axon truncated) WT + MO3-mnx2b ZDB-PUB-131218-30; (axon branched) WT + MO3-mnx2b ZDB-PUB-131218-30; (axon branched) WT + MO2-mnx2b ZDB-PUB-131218-30; 1 more
- musk (muscle, skeletal, receptor tyrosine kinase): (growth cone malformed) musk<tbr307/tbr307>; ml2Tg ZDB-PUB-090319-7
- ncaldb (neurocalcin delta b): (axon increased branchiness) ml2Tg + MO1-ncaldb ZDB-PUB-170131-8; (collateral sprouting increased occurrence) ml2Tg + MO1-ncaldb ZDB-PUB-170131-8
- nckap1 (NCK-associated protein 1): (has fewer parts of type CaP motoneuron filopodium) WT + MO1-nckap1 ZDB-PUB-140224-37; (has fewer parts of type primary motor neuron neuron projection) WT + MO3-nckap1 ZDB-PUB-140224-37; (collateral sprouting decreased process quality) WT + MO3-nckap1 ZDB-PUB-140224-37; 2 more
- neo1a (neogenin 1a): (axon decreased amount) WT + MO2-neo1a ZDB-PUB-040415-3
- nexmifa (neurite extension and migration factor a): (axon decreased length) nexmifa<zf3749/zf3749>; ml2Tg ZDB-PUB-220419-20; (axon decreased branchiness) nexmifa<zf3749/zf3749>; ml2Tg ZDB-PUB-220419-20
- notch1a (notch receptor 1a): (increased amount) notch1a<b420/b420> (AB) ZDB-PUB-010813-2; (axon morphology) notch1a<b420/b420> (AB) ZDB-PUB-010813-2; (axon decreased length) notch1a<b420/b420> (AB) ZDB-PUB-010813-2; 2 more
- notum2 (notum pectinacetylesterase 2): (axon truncated) AB + MO1-notum2 ZDB-PUB-130211-17; (axon decreased length) AB + MO2-notum2 ZDB-PUB-130211-17; (axon decreased length) AB + MO1-notum2 ZDB-PUB-130211-17; 2 more
- nrp1a (neuropilin 1a): (axon branched) WT + MO2-nrp1a ZDB-PUB-101018-29; (axon decreased length) AB + MO2-nrp1a ZDB-PUB-130211-17
- nrxn2a (neurexin 2a): (axon truncated) WT + MO4-nrxn2a ZDB-PUB-131218-30; (neuromuscular junction development process quality) nrxn2a<ns15/ns15> ZDB-PUB-201208-31; (axon branched) WT + MO3-nrxn2a + MO4-nrxn2a ZDB-PUB-131218-30; 15 more
- pcdh18b (protocadherin 18b): (has fewer parts of type primary motor neuron neuron projection) WT + MO3-pcdh18b ZDB-PUB-140224-37; (collateral sprouting decreased process quality) WT + MO3-pcdh18b ZDB-PUB-140224-37; (neuron projection decreased length) WT + MO3-pcdh18b ZDB-PUB-140224-37; 2 more
- pitpnaa (phosphatidylinositol transfer protein, alpha a): (axon decreased amount) WT + MO1-pitpnaa ZDB-PUB-051031-14
- plod3 (procollagen-lysine, 2-oxoglutarate 5-dioxygenase 3): (axon decreased length) plod3<tz290/tz290> ZDB-PUB-970210-34; (axon mislocalised) plod3<tv205a/tv205a> ZDB-PUB-990830-6; (axon decreased length) plod3<tv205a/tv205a> ZDB-PUB-970210-34; 1 more
- plxna3 (plexin A3): (axon increased branchiness) plxna3<p55emcf/p55emcf> ZDB-PUB-070820-11; (axon collateral increased amount) plxna3<p55emcf/p55emcf> ZDB-PUB-130201-23; (axon decreased length) WT + MO1-plxna3 ZDB-PUB-081217-16; 1 more
- plxnb1b (plexin b1b): (axon decreased length) WT + MO1-plxnb1b ZDB-PUB-081217-16
- ppp1r12a (protein phosphatase 1, regulatory subunit 12A): (axon morphology) ppp1r12a<p82emcf/p82emcf>; p188Tg ZDB-PUB-161118-2; (axon morphology) ppp1r12a<p82emcf/p82emcf> ZDB-PUB-161118-2; (axonogenesis process quality) ppp1r12a<p82emcf/p82emcf>; p188Tg ZDB-PUB-161118-2; 5 more
- prdm14 (PR domain containing 14): (axon decreased length) WT + MO1-prdm14 ZDB-PUB-121127-3; (axon decreased length) prdm14<gd1Gt/gd1Gt> ZDB-PUB-121127-3
- rab11bb (RAB11B, member RAS oncogene family, b): (axon extension involved in axon guidance decreased process quality) ml2Tg + MO1-rab11bb ZDB-PUB-220407-3
- rapsn (receptor-associated protein of the synapse, 43kD): (synaptic vesicle exocytosis decreased process quality) rapsn<th26/th26>; zf484Tg ZDB-PUB-161101-4; (synaptic signaling process quality) rapsn<th26/th26> ZDB-PUB-161101-4; (synaptic vesicle exocytosis decreased process quality) rapsn<th26/th26> ZDB-PUB-161101-4; 4 more
- rgs4 (regulator of G protein signaling 4): (axon extension decreased process quality) rgs4<kbc2/kbc2> ZDB-PUB-210629-12; (axon decreased branchiness) rgs4<kbc2/kbc2> ZDB-PUB-210629-12; (axon decreased length) rgs4<kbc2/kbc2> ZDB-PUB-210629-12
- rnf213a (ring finger protein 213a): (axon extension involved in axon guidance decreased process quality) nkgSA2AzGFF598AGt; nkuasrfp1aTg + MO2-rnf213a ZDB-PUB-151105-6; (axon extension involved in axon guidance decreased process quality) WT + MO2-rnf213a ZDB-PUB-151105-6
- scgn (secretagogin, EF-hand calcium binding protein): (axon increased branchiness) ml2Tg + MO2-scgn ZDB-PUB-200403-29; (axon decreased length) ml2Tg + MO2-scgn ZDB-PUB-230102-7; (axon decreased length) ml2Tg + MO2-scgn ZDB-PUB-200403-29
- sdc4 (syndecan 4): (axon decreased length) ml2Tg + MO3-sdc4 ZDB-PUB-160505-3; (axon increased branchiness) ml2Tg + MO3-sdc4 ZDB-PUB-160505-3; (morphology) ml2Tg + MO3-sdc4 ZDB-PUB-160505-3
- sema4c (sema domain, immunoglobulin domain (Ig), transmembrane domain (TM) and short cytoplasmic domain, (semaphorin) 4C): (axon spatial pattern) ml2Tg/ml2Tg + MO1-sema4c ZDB-PUB-220827-15
- sema5a (sema domain, seven thrombospondin repeats (type 1 and type 1-like), transmembrane domain (TM) and short cytoplasmic domain, (semaphorin) 5A): (axon decreased length) WT + MO1-sema5a ZDB-PUB-081217-16
- sema6ca (sema domain, transmembrane domain (TM), and cytoplasmic domain, (semaphorin) 6Ca): (axon decreased length) AB + MO1-sema6ca ZDB-PUB-220426-12; (axon decreased branchiness) AB + MO1-sema6ca ZDB-PUB-220426-12; (neuron development disrupted) AB + MO1-sema6ca ZDB-PUB-220426-12
- slc1a2b (solute carrier family 1 member 2b): (functionality) slc1a2b<tk57/tk57> ZDB-PUB-111122-26
- smn1 (survival of motor neuron 1, telomeric): (axon decreased length) AB + MO1-smn1 ZDB-PUB-030908-5; (decreased amount) smn1<ns13/ns13> ZDB-PUB-210728-17; (morphology) AB + MO1-smn1 ZDB-PUB-071125-4; 9 more
- snx27a (sorting nexin 27a): (axon decreased length) ml2Tg + MO1-snx27a ZDB-PUB-210901-2
- snx27b (sorting nexin 27b): (axon decreased length) ml2Tg + MO1-snx27b ZDB-PUB-210901-2
- sox2 (SRY-box transcription factor 2): (axon decreased length) sox2<zf3399/zf3399>; ml2Tg ZDB-PUB-200422-124; (increased branchiness) sox2<zf3399/zf3399>; ml2Tg ZDB-PUB-200422-124
- stim1a (stromal interaction molecule 1a): (increased amount) s1020tEt; uq2Tg + MO3-stim1a ZDB-PUB-190427-3; (spatial pattern) s1020tEt; uq2Tg + MO2-stim1a ZDB-PUB-190427-3; (increased amount) s1020tEt; uq2Tg + MO2-stim1a ZDB-PUB-190427-3; 11 more
- stk11 (serine/threonine kinase 11): (axon decreased length) ml2Tg + MO2-stk11 ZDB-PUB-240228-9
- syn2b (synapsin IIb): (axon truncated) WT + MO2-syn2b ZDB-PUB-131218-30; (axon truncated) WT + MO1-syn2b ZDB-PUB-131218-30; (axon branched) WT + MO2-syn2b ZDB-PUB-131218-30; 1 more
- tardbpb (TAR DNA binding protein b): (axon decreased length) ml2Tg + MO1-tardbpb ZDB-PUB-170331-2
- tbc1d23 (TBC1 domain family, member 23): (axon morphology) ml2Tg + MO1-tbc1d23 ZDB-PUB-200527-5; (axon increased branchiness) ml2Tg + MO1-tbc1d23 ZDB-PUB-200527-5; (axon increased branchiness) ml2Tg + MO1-tbc1d23 ZDB-PUB-191022-12; 1 more
- tbx6 (T-box transcription factor 6): (axon decreased length) tbx6<te314a/te314a> ZDB-PUB-970210-13; (axon increased amount) tbx6<te314a/te314a> ZDB-PUB-970210-13; (axon irregular spatial pattern) tbx6<te314a/te314a> ZDB-PUB-970210-13
- tot: (axon mislocalised) tot<p5THBD/p5THBD> ZDB-PUB-130201-23; (axon collateral mislocalised) tot<p5THBD/p5THBD> ZDB-PUB-130201-23; (axon collateral increased amount) tot<p5THBD/p5THBD> ZDB-PUB-130201-23; 2 more
- tpcn2 (two pore segment channel 2): (release of sequestered calcium ion into cytosol occurrence) nksaigff213aGt; zf415Tg + MO1-tpcn2 + MO4-tp53 ZDB-PUB-180327-16; (release of sequestered calcium ion into cytosol asynchronous) nksaigff213aGt; zf415Tg + MO1-tpcn2 + MO4-tp53 ZDB-PUB-180327-16; (release of sequestered calcium ion into cytosol occurrence) tpcn2<dhkz1a/dhkz1a>; nksaigff213aGt; zf415Tg ZDB-PUB-180327-16; 1 more
- vwa1 (von Willebrand factor A domain containing 1): (axon decreased length) vu19Tg + CRISPR5-vwa1 + CRISPR6-vwa1 ZDB-PUB-210210-6; (axon decreased length) vu19Tg + MO2-vwa1 ZDB-PUB-210210-6
- wnt11 (wingless-type MMTV integration site family, member 11): (axon mislocalised) ml2Tg + MO3-wnt11 ZDB-PUB-090319-7
